Organism: Candida albicans SC5314
Source: Gene Ontology annotations
Aspect: biological process
Evidence codes: IBA biological aspect of ancestor

Genes annotated directly (1):
- CAALFM_C207020CA (uncharacterized protein): involved in, IBA

GO term: positive regulation of Ras protein signal transduction
Any process that activates or increases the frequency, rate or extent of Ras protein signal transduction.
Identifier: GO:0046579
Synonyms: up regulation of Ras protein signal transduction; up-regulation of Ras protein signal transduction; upregulation of Ras protein signal transduction
Parent terms: is a regulation of Ras protein signal transduction; is a positive regulation of small GTPase mediated signal transduction
Regulates: positively regulates Ras protein signal transduction
